regulation of nitrogen utilization
Schizosaccharomyces pombe, Gene Ontology annotations

Any process that modulates the frequency, rate or extent of nitrogen utilization.

Identifier: GO:0006808
Parent terms: is a regulation of response to nutrient levels
Regulates: regulates nitrogen utilization
Aspect: biological process
Evidence codes: IMP mutant phenotype

Genes annotated directly (2):
- cha4 (transcription factor Cha4): involved in, IMP PMID:20404084
- oca2 (serine/threonine protein kinase Oca2): involved in, IMP PMID:20404084
